Transcription factor: NFKB1 (nuclear factor kappa B subunit 1)
Organism: Homo sapiens
Source: UniBind robust binding sites (part 1 of 6)
Method: ChIP-seq peaks with a well-placed motif match, within 1000 bases of a transcription start site; from most of the collection's experiments

Genes with a site, most supported first (14473):
RNF207, ENSG00000226944, TNFRSF9, PIK3CD-AS2, LZIC, NMNAT1, AL357140.2, CLCN6, MTHFR, ENSG00000158747, ENSG00000283234, ZNF436, CLIC4, RPS6KA1, ENSG00000289452, MED18, TRAPPC3, MIR6732, ZNF684, RNU5D-1, DYNLT4, ENSG00000290041, TESK2, ENSG00000288208, TMEM69,
ENSG00000227857, ENSG00000291246, PATJ, ITGB3BP, EFCAB7, CACHD1, ENSG00000289544, STXBP3, STRIP1, LOC105378895, RNVU1-14, AC245014.3, RNVU1-22, RNVU1-27, ENSG00000206828, LINC00869, ANP32E, LYSMD1, ENSG00000163156, RFX5, RFX5-AS1, AL450992.1, ADAR, LMNA, ENSG00000279430,
TAGLN2, DCAF8, DCAF8-DT, ENSG00000234142, GORAB, GORAB-AS1, LINC01686, SMG7-AS1, EDEM3, NIBAN1, ELF3, ENSG00000234678, LINC01353, BTG2, BTG2-DT, ZC3H11A, ZBED6, SNRPE, PPP1R15B, ENSG00000288934, MDM4, IKBKE, CD55, TRAF3IP3, NEK2-DT,
ENSG00000227925, ZNF678, LINC01348, HNRNPU, BX323046.1, ZNF670-ZNF695, ZNF670, ENSG00000229672, OPTN, CCDC3, ENSG00000289266, PHYH, ARL5B, ABI1, MASTL, YME1L1, MAP3K8, ENSG00000289874, SIRT1, AL157394.3, TBC1D12, BTRC, NOLC1, NFKB2, ENSG00000233547,
WDR11, WDR11-DT, KCNQ1-AS1, ENSG00000289518, AMPD3, TSG101, ENSG00000289499, ARL14EP, ARL14EP-DT, CELF1, LPXN, FAM111A, FAM111A-DT, LOC100422399, SLC3A2, CHRM1-AS1, ZNRD2, ENSG00000260233, MAP3K11, RELA, RELA-DT, EFEMP2, DPP3, ENSG00000255517, GSTP1,
STARD10, PAK1, CTSC, LOC101929174, PANX1, MAML2, BIRC3, ZC3H12C, LOC100132078, AP000757.2, SLC37A4, LINC02366, DDX47, EPS8, SSPN-AS1, ENSG00000273015, PFKM, RND1, NR4A1, ENSG00000257303, CS, PAN2, IL23A, MIRLET7I, LINC01465,
MIRLET7IHG, AC048341.2, PHLDA1, ENSG00000257839, TMTC2, LRRIQ1, TSPAN19, RNU4-41P, DRAM1, CKAP4, CORO1C, RPL7AP60, OAS3, SLC8B1, SIRT4, ENSG00000256128, PGAM5, ZNF605, LOC124903064, ENSG00000260131, ENSG00000232117, ENSG00000288767, CCDC122, LACC1, RB1,
RB1-DT, MBNL2, HNRNPC, NFKBIA, KTN1, LINC03033, ENSG00000289626, ZFP36L1, MIDEAS, ACYP1, ZC2HC1C, GPR68, AL135818.1, DICER1, TRAF3, NIPA1, EMC7, PGBD4, INAFM2, DUT, DUT-AS1, SPPL2A, ZNF609, DENND4A, MAN2C1,
ENSG00000260274, CHD2, MIR3175, UNKL, RPS2, ENSG00000255198, ENSG00000255513, SNORA78, TEDC2-AS1, IL32, LINC01569, SMG1, ENSG00000260352, CRYM, SMG1P3, ENSG00000291073, UQCRC2, AC092119.2, UBFD1, EARS2, PRRT2, ENSG00000238045, ENSG00000280893, ENSG00000288983, ZNF668,
ZNF646, AC074050.2, CLUHP3, SIAH1, NOD2, CYLD, MIR3181, CYLD-AS1, CNOT1, ENSG00000260851, COX4I1, EMC8, DPH1, RNASEK-C17orf49, BACC1, EIF5A, KCTD11, TMEM102, SENP3, WRAP53, TP53, ENSG00000288748, ENSG00000288929, PER1, SPECC1,
MAP2K3, NEK8, FLOT2, AC024267.6, ENSG00000263370, RFFL, CDK12, CSF3, ENSG00000265799, GRN, ATP5MC1, ENSG00000227036, FDXR, H3-3B, SEC14L1, SNHG20, SCARNA16, MIR6516, TAF4B, INO80C, ENSG00000267140, ENSG00000289891, TIMM21, FBXO15, POLRMT,
MKNK2, GNA15-DT, APBA3, YJU2, ENSG00000280247, STAP2, AC104521.1, CHAF1A, LRG1, ENSG00000267385, TICAM1, ICAM1, TYK2, CCDC159, RAB3D, TMEM205, PRKCSH, ODAD3, DHPS, ENSG00000285589, IER2, AC011446.3, ENSG00000267519, TECR, ENSG00000273654,
UBA52, HNRNPL, PAK4, ITPKC, COQ8B, AXL, MEGF8, SMG9, RELB, OPA3, FBXO46, MIR3191, BBC3, PLA2G4C, EMP3, SPHK2, RPL18, RRAS, IL4I1, NR1H2, ENSG00000269181, ZNF581, ZNF460-AS1, ZNF460, RPL23AP79,
RRM2, AC010883.1, MCFD2, RPS27A, CLHC1, BCL11A, EHBP1, APLF, FBXO48, OR7E91P, MITD1, MRPL30, EDAR, CLASP1, NIFK-AS1, VMA22, IMP4, IFIH1, GCA, SLC25A12, NFE2L2, AC079305.1, NAB1, AC006460.2, STAT1,
SF3B1, CFLAR, CFLAR-AS1, CASP10, ENSG00000223725, CREB1, KANSL1L, AC006994.2, TMBIM1, CTDSP1, ENSG00000289018, PTMA, RNU6-107P, PDYN-AS1, UBOX5, FASTKD5, NXT1, ENSG00000234832, HM13-AS1, RNU6-743P, MMP9, SLC35H1, LOC124904917, ELMO2, SLC9A8,
PTK6, USP16, AF129075.2, CFAP298, CFAP298-TCP10L, IFNGR2, ENSG00000289939, CBR3-AS1, LIMK2, HMGXB4, SREBF2, TTLL12, BX539320.1, MIR6821, PPP6R2, EGOT, ENSG00000291007, MTMR14, NKIRAS1, EIF1B, ENTPD3-AS1, AC099541.1, ENSG00000288703, GPX1, PRKCD,
DCP1A, ROBO1, TFG, ALCAM, GCSAM, TBILA, QTRT2, CCDC191, AC026341.1, ARHGAP31-AS1, POGLUT1, RABL3, GTF2E1, TPRA1, CCNL1, AC092944.1, PTX3, EIF4A2, AC112907.3, LPP, LPP-AS2, LOC102724877, ENSG00000289385, LINC01972, LINC01968,
ATP5ME, MYL5, ENSG00000249673, SH3TC1, CC2D2A, ADGRA3, PI4K2B, RBPJ, KLHL5, AC108471.3, CEP135, EXOC1-AS1, UTP3, COX18, CXCL3, CXCL10, LOC101928893, HELQ, MRPS18C, DAPP1, NFKB1, AF213884.3, UBE2D3, ENSG00000246560, TIFA,
SCLT1, C4orf33, AC093916.1, HPF1, ENSG00000177822, AC108142.1, IRF2, IRF2-DT, AC099343.4, ANKRD33B, SUB1, TTC23L, TTC23L-AS1, PRLR, SLC1A3, AC114977.2, PTGER4, ENSG00000289540, PARP8, ENSG00000289056, CDC20B, MIR449C, IL6ST, IL6ST-DT, GPBP1,
ENSG00000289152, PDE4D, MAST4, ENSG00000229666, ENSG00000248884, FER, IRF1, SAR1B, SEC24A, GRPEL2, ENSG00000285736, SYNPO, LINC01366, BNIP1, ENSG00000253172, RUFY1, BPHL, RIOK1, CAGE1, TFAP2A, MAK, HIVEP1, CD83, RIPOR2, LOC105374981,
MAPK14, USP49, SRF, TMEM63B, MRPL14, NFKBIE, RPL31P28, DST, BEND6, CGAS, PNRC1, NDUFAF4, RNU6-653P, NCOA7, VNN3P, ENSG00000290029, AL596188.1, ENSG00000220412, LINC02539, TNFAIP3, ENSG00000237499, HIVEP2, AC006482.1, HDAC9, POLR1F,
KBTBD2, ENSG00000188185, SRI, GNB2, ENSG00000228393, NAMPT, NAMPT-AS1, AC005050.3, METTL2B, AKR1B15, CYREN, AC083862.3, KRABD3, FAM167A, CTSB, CHILL1, LOXL2-AS1, ENSG00000253535, FNTA, IL7, ENSG00000285744, ZBTB10, Y_RNA, RMDN1, NBN,
GEM, RRM2B, ENSG00000246263, AZIN1, ENSG00000289653, OXR1, COLEC10, AL137071.1, RCL1, PLGRKT, HAUS6, MOB3B, ENSG00000285103, CCDC107, RMRP, FRG1HP, FXN, ENSG00000285130, TJP2, GAS1RR, NINJ1, CDC14B, MSANTD3, SLC44A1, FKBP15,
SLC31A1, DELEC1, TRAF1, RNU6ATAC, TBL1X, EIF2S3, TAB3, AL592164.2, TFE3, PRICKLE3, FAAH2, NADK, FAAP20, C1orf174, LINC01134, CAMTA1, ENSG00000237436, PARK7, RERE, KIF1B, CENPS, CENPS-CORT, AL139424.1, AGTRAP, DNAJC16,
NECAP2, UBR4, EMC1-AS1, MICOS10, MICOS10-DT, ENSG00000270136, USP48, LINC00339, LINC01635, ENSG00000289694, CDC42, ENSG00000284657, CRYBG2, ARID1A, PIGV, WDTC1, ENSG00000224311, FGR, RPA2, RCC1, TRNAU1AP, LAPTM5, PTP4A2, LOC128031832, KHDRBS1,
ZMYM1, C1orf216, THRAP3, AKIRIN1, MFSD2A, ZMPSTE24, ENSG00000259943, ENSG00000204060, ZMYND12, PPCS, ENSG00000236200, LOC107984948, EIF2B3, NDC1, NFIA, ALG6, LRRC40, SRSF11, CRYZ, TYW3, MIGA1, RNA5SP21, BCL10, ENSG00000223653, BCAR3,
MIR760, EXTL2, AC104506.1, AL356488.2, SCARNA2, CSF1, CHI3L2, ST7L, CAPZA1, AL390242.1, DCLRE1B, AP4B1, TRIM33, BCAS2, NRAS, TRIM45, RNVU1-19, AC253572.2, RNVU1-15, RNVU1-2A, RNVU1-31, PEX11B, GNRHR2, LIX1L, RNVU1-3,
H2BC19P, H2AC18, ENSG00000290791, BOLA1, H2AC21, RPRD2, ENSG00000203804, MCL1, LOC107985203, ZNF687, ZNF687-AS1, PSMB4, S100A10, LCE1B, CHTOP, ENSG00000271853, AL162258.2, GATAD2B, LOC101928059, SLC39A1, UBE2Q1, SLC50A1, MUC1, THBS3-AS1, MIR92B,
FDPS, RUSC1, RUSC1-AS1, LAMTOR2, UBQLN4, TMEM79, SMG5, TSACC, CCT3, MIR9-1HG, MRPL24, AIM2, PEA15, NDUFS2, ATF6, ATF6-DT, AL356441.1, CD247, PRRC2C, RABGAP1L, IVNS1ABP, CDC73, DDX59, DDX59-AS1, AL691482.3,
RAB29, AC119673.1, AC244034.2, YOD1, CD46, ENSG00000203709, CD34, PLXNA2, AC092803.1, AC092803.4, MIA3, TLR5, CAPN2, TP53BP2, ENSG00000288999, H3-3A, SIPA1L2, KCNK1, ENSG00000289305, TARBP1, LYST, MTR, BX323046.2, ENSG00000235021, AHCTF1,
ZNF695, ENSG00000289994, RBM17, PRPF18, VIM, SKIDA1, MLLT10, AL358780.1, COMMD3, COMMD3-BMI1, KIAA1217, ANKRD26, WAC, ENSG00000254635, EPC1, CUL2, CREM, ZNF33A, ZNF37A, ENSG00000283930, ZNF33B, LOC105378268, SLC16A9, DDX21, DDIT4,
DDIT4-AS1, ANXA7, PPIF, FAS, ENSG00000275693, IFIT3, PANK1, GOT1, GOT1-DT, SLC25A28, ENSG00000260475, OGA, GBF1, SLC68A1, SUFU, TRIM8, RNU6-1231P, LOC102724351, SMC3, PLEKHA1, TSPAN4, SLC67A1, ZNF195, RHOG, SMPD1,
TAF10, PPFIBP2, SYT9-AS1, GALNT18, PSMA1, ENSG00000256206, SAAL1, ENSG00000255254, SAA2, RNA5SP333, SAA2-SAA4, UEVLD, CD59, NAT10, SLC1A2-AS1, RNU6-365P, SLC39A13, CNOT12, ZFP91, PATL1, ENSG00000256196, CYB561A3, TMEM258, FEN1, MIR611,
MTA2, B3GAT3, UBXN1, STX5, STX5-DT, FKBP2, LOC114841035, BAD, GPR137, PRDX5, NRXN2, EHD1, PPP2R5B, CAPN1, CAPN1-AS1, AP000769.6, PPP6R3, ENSG00000260877, ARAP1, ATG16L2, ENSG00000285693, FCHSD2, P2RY6, SNORD15A, PRCP,
RAB30, RAB38, SLC35F2, ENSG00000289465, FDX1, ALG9, SIK3, AP000936.1, USP2-AS1, USP2, SORL1, SORL1-AS1, CHEK1, ENSG00000288907, HYLS1, RAD52, PLEKHG6, TAPBPL, CD27-AS1, VAMP1, CHD4, ENSG00000285238, C12orf57, RNU7-1, U47924.2,
EMG1, PHB2, ENSG00000290146, LPCAT3, C1RL, C1RL-AS1, TMEM52B, MAGOHB, ETV6, RASSF8, RASSF8-AS1, SINHCAF, SENP1, ZNF641, AC090115.1, ENSG00000272822, TNS2-AS1, IGFBP6, ESPL1, HOXC5, CBX5, HNRNPA1, ENSG00000289154, ITGA5, BLOC1S1,
ENSG00000258311, PA2G4, SMARCC2, AC073896.4, NEMP1, STAT6, TSFM, RASSF3-AS1, LINC02454, HELB, NUP107, LOC100507250, YEATS4, RAB3IP, ZFC3H1, NAP1L1, BBS10, CSRP2, AC124784.1, ENSG00000258048, CRADD, MIR5700, TMPO, TMPO-AS1, ENSG00000258230,
NT5DC3, ENSG00000257327, TTC41P, RIC8B, ENSG00000257545, KCTD10, UBE3B, MVK, MMAB, PTPN11, WSB2, PRKAB1, LINC01089, HPD, DIABLO, ABCB9, OGFOD2, ENSG00000256028, SBNO1, SBNO1-AS1, MIR8072, IFT88, LOC105370103, USP12, ENSG00000230641,
MTIF3, ENSG00000289827, EIF4A1P7, HMGB1, FRY, BRCA2, ZAR1L, UFM1, LHFPL6, AKAP11, TPT1, ENSG00000170919, RUBCNL, DLEU2, AL137060.3, GUCY1B2, DIS3, PIBF1, CLN5, ENSG00000283208, DOCK9, LOC101927712, CARS2, PARP2, AL355075.4,
RPPH1, CHD8, ENSG00000259003, RBM23, ENSG00000237054, HOMEZ, PABPN1, ZFHX2, RNF31, PSME2, IRF9, LTB4R2, CFL2, BAZ1A-AS1, BAZ1A, SRP54, ENSG00000258704, PNN, PNN-AS1, DORIP1, ENSG00000258633, KLHL28, TOGARAM1, PRPF39, PRPF39-DT,
AL139099.1, ENSG00000214900, LGALS3, SIX4, ESR2, ZBTB25, ZBTB1, PLEKHG3, CHURC1-FNTB, CHURC1, RAD51B, SRSF5, SMOC1, ZFYVE1, PSEN1, RIOX1, ZNF410, JDP2, FLVCR2, AC007686.2, LINC02328, ENSG00000258793, VRK1, AL158800.1, ENSG00000258404,
LINC00239, AL118558.3, ENSG00000289482, ZNF839, CINP, TECPR2, TNFAIP2, ENSG00000259717, ENSG00000289917, ENSG00000259374, KLC1, INF2, NOP10, NUTM1, BMF, INO80, NDUFAF1, MAPDA, LCMT2, B2M, PATL2, TRIM69, SHF, AC051619.8, DTWD1,
FAM227B, MAPK6, ENSG00000259712, RAB27A, LINC03065, AC103740.2, AC011939.3, ARIH1, ENSG00000261423, NPTN, UBL7, UBL7-DT, SNUPN, EFL1, ZSCAN2, WDR73, KLHL25, ISG20, POLG, POLG-DT, RN7SL346P, IQGAP1, FURIN, LUNAR1, SNRPA1,
SNRPA1-DT, CRAMP1, ENSG00000288935, GRIN2A, NDE1, MARF1, MIR484, ARL6IP1, ENSG00000260342, COQ7, COQ7-DT, EEF2K, XPO6, SH2B1, TUFM, SPNS1, ENSG00000261067, ENSG00000205534, ENSG00000279583, TBX6, SEPHS2, SRCAP, SRCAP-AS1, AC135050.5, AC026471.4,
ARMC5, AC026471.1, KRABD5, AC026470.3, CHD9, AC026461.3, CX3CL1, CCDC102A, ADGRG1, CFAP20, ENSG00000260927, TRADD, FBXL8, FHOD1, ATP6V0D1, ATP6V0D1-DT, SLC12A4, NOB1, ATXN1L, ZNF821, IST1, LINC01572, MLKL, ZNRF1, MON1B,
GCSH, ENSG00000260643, ENSG00000284512, ENSG00000197943, TAF1C, KLHL36, ENSG00000197912, PRDM7, CLUH, AC005696.1, TRPV3, ARRB2, SPAG7, DLG4, ACADVL, ZBTB4, ENSG00000181222, EIF4A1, ENSG00000264772, ALOXE3, PEMT, AC020558.1, FOXO3B, ZNF286B, DHRS7B,
LOC124903956, KSR1, TNFAIP1, IFT20, FAM222B, GOSR1, UTP6, ENSG00000265794, SLFN13, GRB7, MIR6867, ENSG00000278954, STAT5A, STAT5B, STAT3, CNTNAP1, CCR10, BRCA1, NBR1, ENSG00000267002, ENSG00000267340, Metazoa_SRP, TMEM101, NMT1, DCAKD,
ACBD4, FAM117A, MMD, CUEDC1, VEZF1, RNF43, RNU6-623P, CYB561, TEX2, ABCA5, MRPS7, GGA3, TMEM94, RECQL5, SAP30BP, UNK, MIR4738, WBP2, UBALD2, SEPTIN9, SYNGR2, ENSG00000289922, CYTH1, RNF213, AC120024.1,
NDUFAF8, P4HB, CCDC57, AC132872.2, CYBC1, AC132938.6, THOC1, ENSG00000263884, ZBTB14, NDUFV2, ENSG00000265257, ENSG00000288939, PTPN2, MC5R, ZNF24, ELP2, SLC39A6, ENSG00000288917, PIK3C3, CXXC1, TCF4, WDR7, TXNL1, NEDD4L, SEC11C,
LMAN1, PHLPP1, AC022726.1, BCL2, ENSG00000266256, ADNP2, POLR2E, SBNO2, CIRBP, CIRBP-AS1, CSNK1G2, IZUMO4, LINC01775, GADD45B, GNA15, TJP3, MRPL54, UBXN6, AC011498.1, DPP9, ENSG00000290068, RFX2, CD70, C3, TRIP10,
SH2D3A, RPL21P129, AC011511.3, CDC37, MIR1181, CDKN2D, ILF3, ILF3-DT, C19orf38, LDLR, TNPO2, GCDH, ENSG00000267582, IL27RA, AC022098.2, ADGRL1-AS1, PGLYRP2, TPM4, KLF2-DT, TMEM38A, SMIM7, ENSG00000268790, NWD1, USE1, MRPL34,
BST2, BISPR, FCHO1, PIK3R2, ENSG00000268173, ELL, ENSG00000064489, RFXANK, ENSG00000213999, BORCS8, GATAD2A, PLEKHF1, AC008507.2, PDCD5, ENSG00000289378, GRAMD1A, ENSG00000269303, ENSG00000226510, IGFLR1, ALKBH6, ENSG00000248101, LOC101927572, CAPNS1, ECH1, SIRT2,
NFKBIB, ENSG00000288919, AKT2, EGLN2, HNRNPUL1, RPS19, CIC, PAFAH1B3, PRR19, KCNN4, ZNF221, CLPTM1, FOSB, EML2-AS1, CCDC61, SLC1A5, TMEM160, MIR3190, NAPA, NOP53, CARD8, CARD8-AS1, TMEM143, ENSG00000268465, DBP,
SEC1P, CA11, NUCB1, AKT1S1, TBC1D17, VRK3, ZNF473, AC010325.2, LENG9, TMEM190, ZNF524, FIZ1, ZNF865, ZNF805, ZNF211, ZNF417, ENSG00000269476, ZNF837, ZNF324B, ZBTB45, TAF1B, DDX1, ATAD2B, UBXN2A, HADHA,
HADHB, AGBL5-AS1, SNX17, AC104695.4, TTC27, LINC03063, ENSG00000290100, PPM1B, ENSG00000273106, ENSG00000285542, FBXO11, CHAC2, EML6, REL, REL-DT, XPO1, LGALSL, ENSG00000223935, AFTPH, ENSG00000260101, LINC02579, SPRED2, MEIS1, PPP3R1, PCBP1-AS1,
DUSP11, STAMBP, DGUOK, DGUOK-AS1, INO80B, INO80B-WBP1, WBP1, MOGS, AC005041.5, EIF2AK3, EIF2AK3-DT, NEURL3, TXNDC9, LIMS1, IL36G, DBI, C2orf76, R3HDM1, ZRANB3, DARS1, DARS1-AS1, NMI, NR4A2, GPD2, TTC21B,
ENSG00000213160, SSB, DLX2, DLX2-DT, OLA1, LINC01116, LINC01117, DNAJC10, NUP35, ANKRD44-AS1, CYP20A1, ENSG00000289294, METTL21A, AAMP, PNKD, USP37, CNOT9, LOC124906119, DNAJB2, STK11IP, SGPP2, AP1S3, DOCK10, FAM110A, STK35,
PRNP, PCNA, GPCPD1, ACSS1, GINS1, RAB5IF, OSER1-DT, YWHAB, AL008725.1, SDC4, LINC01271, RN7SL636P, NFATC2, ZNF217, SAMD10, AL355803.1, MIR155, RWDD2B, IFNAR2, IFNAR2-IL10RB, IFNAR1, ENSG00000289238, ENSG00000237945, ENSG00000159216, CBR3,
ZNF295-AS1, SLC37A1, ENSG00000288885, TXNRD2, AP000355.1, Z99774.1, MIATNB, ENSG00000275942, ENSG00000276991, AP1B1, ENSG00000290778, SMTN, MYH9, GGA1, CBY1, FAM227A, GTPBP1, APOBEC3B, RBX1, EP300, MIR1281, TEF, LOC101927344, LOC124905134, JAGN1,
HRH1, CHCHD4, TMEM43, DPH3, OXNAD1, LINC00690, AC010139.1, SGO1, ENSG00000231304, TOP2B, MIR4442, AZI2, ZCWPW2, RBMS3, OSBPL10-AS1, UBP1, LRRFIP2, AC099332.1, SEC22C, ALS2CL, KIF9, DHX30, NME6, ENSG00000289043, PLXNB1,
SHISA5, WDR6, IMPDH2, AC137630.3, CISH, MAPKAPK3, ENSG00000285685, ALAS1, DNASE1L3, PSMD6, SLC25A26, ZBTB11, ZBTB11-AS1, NFKBIZ, CIP2A, DZIP3, PHLDB2, RMP64, NEPRO-AS1, AC128687.2, ZBTB20, ENSG00000288896, ADPRH, GSK3B, GSK3B-DT,
SLC49A4, HACD2, ENSG00000239523, UMPS, ENSG00000288713, ENO1P3, ZNF148, ENSG00000289324, PLXNA1, UBA5, ACAD11, MSL2, STAG1, STAG1-DT, NCK1, RASA2, COMMD2, AC117394.2, ENSG00000289885, SLC33A1, ENSG00000284952, LEKR1, ZBBX, SKIL, FNDC3B,
TBL1XR1, USP13, IGF2BP2, HES1, UBXN7-AS1, RNF168, MELTF-AS1, LRCH3, TBC1D14, AFAP1-AS1, GMPSP1, CPEB2-DT, NFXL1, HOPX, CXCL2, ENSG00000289241, NUP54, ENSG00000286074, ARHGAP24, SLC9B1, ALPK1, TNIP3, SPRY1, HSPA4L, MFSD8,
ABHD18, NOCT, TRIM2, ENSG00000288637, PPID, TMA16, DDX60, HMGB2, ENSG00000288728, LINC02236, MARCHF6-DT, ENSG00000248693, PDZD2, AMACR, ENSG00000289791, ENSG00000248587, HMGCS1, MCCC2, GCNT4, POC5, AP3B1, ENSG00000250330, AC123595.1, AC123595.2, GLRX,
ELL2, AC104123.1, MIR583, CAST, CHD1, LOC100289230, GIN1, PPIP5K2, NREP, TRIM36, DTWD2, SRFBP1, MARCHF3, SLC22A4, VDAC1, VTRNA1-2, DIAPH1, ENSG00000289478, PCDH1, LARS1, FBXO38, ENSG00000247199, ADRB2, AC022100.1, TNIP1,
ENSG00000289970, ATOX1, G3BP1, MRPL22, EBF1, LINC02202, PWWP2A, PANK3, LOC100128059, STK10, LOC105377730, ENSG00000289170, ERGIC1, BOD1, CPEB4, ENSG00000246334, PRR7, CLK4, ZNF354B, CANX, LOC102725231, TRIM41, MIR4638, RACK1, SNORD95,
DUSP22, ENSG00000287265, NQO2-AS1, AL158817.1, AL139095.5, LOC100130357, ENSG00000289863, NUP153, ENSG00000272269, ENSG00000227803, KIAA0319, ABT1, ZNF184, AL021918.5, AL358933.1, ZSCAN16-AS1, ENSG00000289467, HLA-F, ENSG00000225864, HLA-A, ENSG00000227766, ABCF1, ENSG00000290047, DDR1, MUC22,
HCP5, ENSG00000233902, HSPA1A, HSPA1L, PBX2, TAP1, PSMB9, TAPBP, ILRUN, ZFAND3, FOXP4, FOXP4-AS1, TFEB, PPP2R5D, PPP2R5D-DT, ZNF318, ENSG00000287055, TJAP1, MAD2L1BP, GTPBP2, ENSG00000231881, HSP90AB1, EFHC1, FBXO9, LMBRD1,
PHIP, AL356776.2, SNX14, SNHG5, ORC3, RARS2, PNISR, ENSG00000228506, PRDM1, SCML4, SMPD2, PPIL6, WASF1, CDC40, ENSG00000289925, KPNA5, LAMA2, EPB41L2, MED23, ENPP3, SLC18B1, HBS1L, LOC124901405, MAP3K5, LOC124900217,
STXBP5-AS1, ENSG00000236591, DCPH1, RMND1, QKI, ENSG00000270419, SUN1, AIMP2, PMS2, RPA3, CYCS, BBS9, RP9, MATCAP2, ANLN, ELMO1, MRPS24, UPP1, HSPB1, PTPN12, AC000065.2, AC003092.1, BRI3, MCM7, AP4M1,
MEPCE, TSC22D4, SRRT, DLD, CPED1, ENSG00000289434, HILPDA, HILPDA-AS1, ENSG00000273184, UBN2, MRPS33, PDIA4, REPIN1, SLC4A2, LINC01003, ENSG00000217825, PPP1R3B, ENSG00000248538, LOC124900256, BIN3, RHOBTB2, TNFRSF10B, TNFRSF10B-AS1, ESCO2, RNU6-1276P,
POFUT3, TTI2, SNORD13, ENSG00000271938, ENSG00000289603, IKBKB, IKBKB-DT, POLB, CHRNA6, THAP1, ENSG00000286837, POMK, AC021785.1, LRRCC1, PARAIL, RIPK2, OSGIN2, STK3, PABPC1, ZNF706, ENSG00000253633, ENSG00000253669, RPL5P24, SLC25A32, DCAF13,
EIF3E, TMEM74, EIF3H, UTP23, AC016405.2, PVT1, LOC124902027, ENSG00000280326, PTK2, DENND3-AS1, TOP1MT, PLEC, FBXL6, SLC52A2, PLPP6, AL513412.1, CAAP1, RIGI, IL11RA, ENSG00000279489, CREB3, TLN1, MIR6853, ZFAND5, ENSG00000288865,
TLE1, TLE1-DT, AGTPBP1, IPPK, TGFBR1, FSD1L, CTNNAL1, AL138895.1, GSN, RC3H2, ZBTB26, NEK6, RPL35, ARPC5L, SH2D3C, SLC25A25, NAIF1, FUBP3, ABL1, MED27, RALGDS, SURF6, SLC2A6, HMGN1P33, GLRA2,
ASB9, AP1S2, CDK16, UXT, UXT-AS1, TBC1D25, GRIPAP1, HUWE1, AMER1, AL356317.2, EFNB1, BRWD3, LOC124905202, NXT2, UPF3B, ATP11C, IKBKG, MTND2P28, MTND1P23, LINC01409, ENSG00000291215, ENSG00000272438, ENSG00000217801, AL645608.8, LINC01342,
CDK11A, ENSG00000227775, GNB1, GNB1-DT, AL139246.4, SMIM1, BX005132.1, RPL22, ACOT7, PLEKHG5, THAP3, ENSG00000232848, ENO1, ENO1-AS1, SLC2A5, H6PD, SPSB1, PIK3CD, PIK3CD-AS1, PGD, DFFA, PEX14, MTOR, DISP3, MAD2L2,
DHRS3, ENSG00000288927, TMEM51, TMEM51-AS1, FHAD1, DDI2, ZBTB17, SZRD1, CROCCP3, RNU1-1, AL137802.2, NBPF1, CROCCP2, ENSG00000186301, RCC2, CAPZB, LOC117779438, PINK1, MIR6084, KIF17, NBPF3, LINC02596, HTR1D, ZNF436-AS1, GALE,
PNRC2, SRSF10, IFNLR1, GRHL3, STPG1, NIPAL3, RUNX3, MIR4425, SYF2, AL031432.4, TMEM50A, PAQR7, PAFAH2, CEP85, ENSG00000290006, NUDC, TRNP1, TMEM222, WASF2, XKR8, AL512288.1, DNAJC8, SESN2, SNHG12, SNORA16A,
TAF12, EPB41, COL16A1, ADGRB2, CCDC28B, RBBP4, TSLIG1, S100PBP, YARS1, ZSCAN20, GJB3, NCDN, KIAA0319L, CLSPN, AGO3, MAP7D1, MEAF6, AIRIM, CDCA8, EPHA10, ENSG00000214141, UTP11, AL354702.2, RRAGC, RHBDL2,
PABPC4, ENSG00000290111, SCMH1, SCMH1-DT, AC093151.8, CCDC30, ERMAP, SVBP, ZNF691, ZNF691-DT, SLC2A1, SLC2A1-DT, ELOVL1, ENSG00000288772, DPH2, CCDC24, SLC6A9, ENSG00000226804, DMAP1, TMEM53, ARMH1, BTBD19, ZSWIM5, MMACHC, CCDC163,
PRDX1, AKR1A1, TSPAN1, POMGNT1, NSUN4, MOB3C, PDZK1IP1, FOXD2, CDKN2C, ENSG00000290102, OSBPL9, ZFYVE9, ENSG00000224680, EEF1GP7, MAGOH, MAGOH-DT, YIPF1, IFT25, LRRC42, TMEM59, TCEANC2, MIR4781, SSBP3, FAM151A, PARS2,
USP24, LINC01767, MYSM1, ENSG00000237352, HSD52, FGGY, TM2D1, ENSG00000271200, JAK1, MIER1, IL23R, MIR1262, ZRANB2, ZRANB2-DT, PTGFR, ENSG00000233008, SAMD13, MCOLN2, KYAT3, RBMXL1, GBP1, GBP2, LRRC8B, AL596214.1, ZNF644,
RN7SL653P, TGFBR3, RPAP2, GLMN, DIPK1A, LOC124904219, TMED5, CCDC18, DR1, ENSG00000223745, F3, ENSG00000288736, SLC44A3-AS1, RNU4-75P, CDC14A, VCAM1, SLC30A7, TAF13, CFAP276, PSMA5, LRIF1, AL360270.3, INKA2, INKA2-AS1, DDX20,
LOC101928718, CTTNBP2NL, RNU7-70P, MOV10, SLC16A1, ENSG00000226419, LRIG2, LRIG2-DT, HIPK1, HIPK1-AS1, DENND2C, CD58, LINC02868, TTF2, CD101-AS1, WDR3, GDAP2, WARS2, WARS2-AS1, SEC22B, ENSG00000223804, ENSG00000290569, NBPF26, NOTCH2NLR, ENSG00000226067,
ENSG00000281741, AL592494.1, RNVU1-28, NBPF20, NUDT17, PIAS3, ENSG00000244619, RNVU1-6, ENSG00000233396, AC239799.2, LOC124904613, NBPF12, RNVU1-8, PRKAB2, ENSG00000180867, AC242426.2, RNVU1-7, NBPF11, RNVU1-2, MIR6077, ENSG00000274265, ENSG00000289614, PLEKHO1, RNU2-17P, PRPF3,
ADAMTSL4, ENSG00000289457, CTSS, ARNT, VPS72, PI4KB, AL391069.3, LCEP1, SPRR2D, S100A9, S100A3, S100A4, S100A2, S100A14, DENND4B, ENSG00000289935, MIR6737, AL358472.4, CREB3L4, AL358472.3, RPS27, TPM3, UBAP2L, LTAP1, HAX1,
ATP8B2, IL6R-AS1, KCNN3, SHC1, CKS1B, FLAD1, TRIM46, KRTCAP2, MTX1, GBA1, SCAMP3, ASH1L, MSTO1, KHDC4, MIR6738, ARHGEF2, ARHGEF2-AS2, SSR2, LOC105371729, PAQR6, MIR9-1, MEF2D, GPATCH4, NES, METTL25B,
ISG20L2, PRCC, SH2D2A, ARHGEF11, ENSG00000289484, COPA, NCSTN, VANGL2, DEDD, PPOX, ENSG00000290115, ENSG00000289141, FCGR2A, NOS1AP, UQCRBP2, UAP1, TMCO1, AL596087.3, LOC112268276, POGK, TADA1, POU2F1, AL359962.3, MPC2, DCAF6,
TIPRL, ATP1B1, FIRRM, METTL18, KIFAP3, FMO4, VAMP4, SUCO, PRDX6-AS1, DARS2, CENPL, ENSG00000270084, RABGAP1L-DT, FAM20B, AXDND1, ENSG00000230124, STX6, RGS16, LAMC2, NCF2, RGL1, ARPC5, COLGALT2, TSEN15, SWT1,
TRMT1L, ENSG00000273004, PTGS2, ENSG00000273129, RGS1, RO60, UCHL5, AC104461.1, KIF21B, AL358473.1, NAV1, PPP1R12B, ACTG1P25, ENSG00000291234, CHI3L1, ENSG00000288925, ATP2B4, ENSG00000236035, PIK3C2B, NUCKS1, RASSF5, EIF2D, MAPKAPK2, ENSG00000271680, C1orf74,
HHAT, RCOR3, LPGAT1, LPGAT1-AS1, ENSG00000233626, DTL, INTS7, LINC02608, BATF3, FLVCR1, FLVCR1-DT, CENPF, KCTD3, EPRS1, BPNT1, AL513314.2, SEPTIN7P13, ENSG00000291068, LOC101927143, NVL, WDR26, AC099066.1, EPHX1, ENSG00000272562, MIXL1,
ITPKB, COQ8A, SNAP47, GUK1, RNA5S17, LINC02815, RAB4A, RAB4A-AS1, GNPAT, FSAF1, ENSG00000224436, RN7SL299P, NTPCR, ENSG00000289377, LNCATV, ENSG00000258082, TOMM20, RBM34, ENSG00000289114, ARID4B, GGPS1, TBCE, LOC124904559, ENSG00000229291, AL122018.2,
LGALS8, LGALS8-AS1, AL359764.3, FH, KMO, MAP1LC3C, ENSG00000272865, AKT3, ZBTB18, ENSG00000289055, CATSPERE, DESI2, COX20, SMYD3, ZNF669, ENSG00000227671, ENSG00000290683, ZNF672, WDR37, IDI1, ADARB2, AL355597.1, TASOR2, ENSG00000240180, IL15RA,
IL2RA, PFKFB3, PFKFB3-AS1, SFMBT2, GATA3, ECHDC3, UPF2, CAMK1D, RNU6ATAC39P, LOC105376419, CDNF, HSPA14, MSANTD7, SUV39H2, ENSG00000272853, MEIG1, NSUN6, MIR1915, AL158211.3, ENSG00000279029, ARHGAP21, ENKUR, ACBD5, ENSG00000232624, SVIL,
LOC105376479, ZNF438, ZEB1, ZEB1-AS1, ENSG00000237797, CCDC7, ENSG00000286409, ITGB1-DT, ENSG00000283000, AL392046.1, ZNF37BP, HNRNPF, AL137026.3, ENSG00000254929, MAPK8, ARHGAP22, AC068898.1, FAM21EP, CSTF2T, NRBF2, TATDN1P1, AC022387.2, CTNNA3, HERC4, ATOH7,
VPS26A, HK1, TSPAN15, SLC29A3, VSIR, DNAJB12, P4HA1, DNAJC9, DNAJC9-AS1, ENSG00000288559, PPP3CB, PPP3CB-AS1, SEC24C, LOC124902453, POFUT4, ENSG00000279689, CAMK2G, PLAU, VCL, KAT6B, VDAC2, ZNF503, ZNF503-AS2, LRMDA, AC010997.2,
KCNMA1, ZMIZ1-AS1, ZMIZ1, SFTPD, TMEM254, ENSG00000230091, CCSER2, BMPR1A, AC067750.1, ENSG00000272734, ATAD1, CFL1P1, PTEN, RNLS, ENSG00000289952, ACTA2, PANK1-AS1, KIF20B, AL157400.3, PCGF5, IDE, KIF11, NOC3L, HELLS, TLL2,
ARHGAP19, ARHGAP19-SLIT1, RRP12, PI4K2A, MARVELD1, NANOGP6, HIF1AN, KAZALD1-DT, KAZALD1, POLL, DPCD, KCNIP2-AS1, KCNIP2, HPS6, CUEDC2, ARL3, SFXN2, TAF5, SLK, ENSG00000289744, SFR1, GSTO2, MIR4482, LOC105378482, DUSP5,
SHOC2, BBIP1, HABP2, NHLRC2, DCLRE1A, CCDC186, MIR2110, ENSG00000228169, TRUB1, ATRNL1, SHTN1, AC023283.1, RAB11FIP2, CASC2, FAM204A, NANOS1, LINC03036, PRDX3, GRK5, ENSG00000228485, TIAL1, ATE1, ENSG00000226864, AC063960.1, IKZF5,
ACADSB, BUB3, ENSG00000288757, CHST15, LINC00601, PTPRE, MKI67, GLRX3, BNIP3, FUOM, ECHS1, PAOX, ENSG00000254536, MTG1, BET1L, RIC8A, SIRT3, IFITM3, AC136475.5, ANO9, IRF7, TALDO1, CD151, AP006621.1, CHID1,
SLC67A1-AS, PHLDA2, AC127526.5, NUP98, PGAP2, STIM1, STIM1-AS1, AC090587.2, MIR4687, RRM1, OR55B1P, TRIM5, RRP8, ILK, AC091564.2, MRPL17, TRIM66, RPL27A, DENND2B, TMEM41B, WEE1, SWAP70, SBF2-AS1, IRAG1-AS1, ZBED5
